Organism: Homo sapiens
Source: Probes & Drugs

Targets (8):
- ADRA1A (adrenoceptor alpha 1A): biochemical pActivity 5.13
- ADRA1B (adrenoceptor alpha 1B): biochemical pActivity 5.13
- ADRA1D (adrenoceptor alpha 1D): biochemical pActivity 5.13
- ADRA2A (adrenoceptor alpha 2A): biochemical pActivity 7.58
- ADRA2B (adrenoceptor alpha 2B): biochemical pActivity 7.58
- ADRA2C (adrenoceptor alpha 2C): biochemical pActivity 7.58
- ADRB1 (adrenoceptor beta 1): biochemical pActivity 4.82
- ADRB2 (adrenoceptor beta 2): biochemical pActivity 5.04

Compound: PD182280
